# negative regulation of ERBB4 signaling pathway

Organism: Homo sapiens
Source: Gene Ontology annotations
Aspect: biological process
Evidence codes: IBA biological aspect of ancestor; IDA direct assay

Any process that stops, prevents or reduces the frequency, rate or extent of ERBB4 signaling pathway.

Genes annotated directly (1):
- ACP4 (acid phosphatase 4): involved in, IDA PMID:15219672; IBA

Identifier: GO:0120154
Parent terms: is a negative regulation of ERBB signaling pathway
Regulates: negatively regulates ERBB4 signaling pathway
